Organism: Homo sapiens
Source: ChEA3 tissue library, retina
Content: genes co-expressed with the factor in samples of this tissue

Co-expressed genes (300):
RAB13, SFRP1, ECM1, AC108463.2, RP11-686D22.3, RP11-100G15.7, MMP14, TNS3, MTMR11, PADI3, CREB3L2, LEPROT, DAB2, MAMSTR, TULP3, HTATSF1P2, VCL, TRAM2, EHD2, SSH1, DOCK1, LAMC1, MMP2, RUNX2, SPOCD1,
CDC42EP3, CBLN3, MRC2, CCDC9B, MYOF, NR2F2, RP11-686D22.7, CNN2, FZD2, RHBDF1, DDR2, MGST1, TWSG1, ANO10, SRPX, REEP3, RP4-669L17.8, NHSL3, FAM114A1, PXDN, ATP8B2, XKR3, NKX3-2, TRIOBP, ACVR1,
TRIM5, FAP, HTR7P1, SH3BP4, RP11-529A4.4, TGOLN2, STEAP3, EVC, TP53, CAPN2, RUNX1, UBA7, CSF1, ATP10D, C1QTNF2, CTSK, BTN3A3, ITGB1, NTN4, PDLIM1P4, ANXA5, MARVELD1, TPM4, C1RL, MYLK,
NAV1, RSU1, LIPA, RP11-373E16.1, HYCC1, RRBP1, C1QTNF9B, LPCAT2, GBP3, NID2, CHAD, CTSB, NRP1, NBPF14, CMTM6, SPMAP2L, LTBP4, PML, TGFBR2, KRTAP1-5, CH507-42P11.8, IL23A, HGSNAT, KLHL5, MSRB3,
ACO1, AC093162.5, PHLDA1, ZNF575, TAX1BP3, ELK3, MXRA8, ARL4C, EDEM1, CLMP, CPA3, SRPX2, BAX, SSPN, ELF1, GLIS1, SIX1, LY96, ZCCHC24, LIMS1, B3GNT9, DYSF, PTPN14, APPL2, KANK2,
CTA-963H5.5, OLFML2A, AK5, WDFY1, NEXN, CYP2F2P, TPCN1, GLT8D2, BNC2, IKBKE, PDGFC, UACA, SEPTIN10, CALD1, PTK7, RP11-274B21.12, SLC16A13, LRP1, DCBLD2, TMEM256-PLSCR3, RBMS1, SH3BGRL3, PLAGL1, ABC13-48559800H2.1, TK2,
NOTCH2, RPS29P2, HEXIM1, SH3RF3, LAMB1, F3, SYNJ2, FUT8, AC009237.17, AC009238.7, FHL3, ABCC1, TSTD3P, ARL13A, PCYT1A, TMEM233, AHRR, COPZ2, EIF2AK4, NMI, CSPG4, MTX1LP, DCBLD1, ASB16, TGFB1I1,
CD82, ISY1-RAB43, SKI, UBE2FP1, CHST3, IGKV1OR-2, NR2F1, TIMP2, PHLDB1, SLC35D2, VIM, KCTD4, MYL9, RAB27B, TNFRSF1A, CERCAM, MT2A, DLG1, RNPEP, ARHGAP17, RP11-989E6.13, FUCA2, FAH, ALX1, ITGA7,
SOCS1, MICALL2, RP11-564P9.1, ANTXR1, FRMD4A, ERLIN1, EMP3, SPATA12, UBE2D3P3, TBC1D2, ATP8B1, GLTP, GAS6, HEBP1, MGAT4B, PCNPP3, GBP1, STC2, PTGES3P1, NEK6, CAVIN1, PYROXD2, SERINC2, EXT1, CELSR1,
TMEM44, SLC16A2, GGN, VPS26A, TDO2, PDLIM7, ACTR2, TMEM263, ADAM9, MAP3K6, VCAN, LAPTM4A, FOXS1, CGB8, ZFP36L1, RP11-201K10.3, MYH9, RP11-350J20.9, SPOCK1, ZDHHC7, CFAP45, TMEM255B, COL12A1, PIP4K2A, TP53I3,
CD44, CAP2, DCTD, LIMK1, ITGB5, ANXA2, ORAI3, RARG, CMKLR2, KPNA7, SCPEP1, CMTM3, RETSAT, CTB-60B18.15, SUSD5, ADAM12, SF3B4, RAB7B, ACTN1, NBPF10, ZNF561, NDST1, PLEKHG5, SEC24D, ALG1L6P,
PPARD, HDAC7, CCBE1, OSBPL7, ABL1, LRP10, TRIM16, VDR, ASAP1, PIGV, ADCY6, TMEM171, STT3A, TBC1D2B, TPM2, GPR39, TMEM87B, RAVER1, SUMO2P17, VEPH1, FRMD6, AC005077.14, SIX4, RAD21L1, ZNF497

Transcription factor: STAT2 (signal transducer and activator of transcription 2)
